microRNA set: 1alpha,25-Dihydroxyvitamin D3 + 5-Aza + trichostatin A(TSA)
Species: Homo sapiens
Database: miEAA, SM2miR mature

microRNAs (1):
hsa-miR-125b-5p
